GO term: cellular respiration
Species: Schizosaccharomyces pombe
Database: Gene Ontology annotations
Description: The enzymatic release of energy from inorganic and organic compounds (especially carbohydrates and fats) which either requires oxygen (aerobic respiration) or does not (anaerobic respiration).
Identifier: GO:0045333
Synonyms: oxidative metabolic process; oxidative metabolism
Parent terms: is a energy derivation by oxidation of organic compounds
Child terms with annotated genes: aerobic respiration (80); respiratory electron transport chain (30)
Aspect: biological process
Evidence codes: IEA electronic annotation; NAS non-traceable author statement

Genes annotated directly (21):
- qcr6 (ubiquinol-cytochrome-c reductase complex subunit 8): involved in, NAS PMID:37939086
- qcr2 (ubiquinol-cytochrome-c reductase complex core protein Qcr2): involved in, NAS PMID:37939086
- cox7 (cytochrome c oxidase subunit VII Cox7): involved in, NAS PMID:37939086
- qcr8 (ubiquinol--cytochrome-c reductase subunit Qcr8): involved in, NAS PMID:37939086
- cox12 (cytochrome c oxidase subunit VIb): involved in, NAS PMID:37939086
- cox5 (cytochrome c oxidase subunit V): involved in, NAS PMID:37939086
- cox2 (cytochrome oxidase subunit 2): involved in, NAS PMID:37939086
- cox3 (cytochrome oxidase subunit 3): involved in, NAS PMID:37939086
- cox6 (cytochrome c oxidase subunit VI): involved in, NAS PMID:37939086
- cox9 (cytochrome c oxidase subunit VIIa): involved in, NAS PMID:37939086
- cox1 (cytochrome oxidase subunit 1): involved in, NAS PMID:37939086
- qcr7 (ubiquinol-cytochrome-c reductase complex subunit 6): involved in, NAS PMID:37939086
- cyt1 (cytochrome c1 Cyt1): involved in, NAS PMID:37939086
- cob1 (cytochrome b, Cob1 (predicted)): involved in, NAS PMID:37939086
- cox13 (cytochrome c oxidase subunit VIa): involved in, NAS PMID:37939086
- cox4 (cytochrome c oxidase subunit IV): involved in, NAS PMID:37939086
- qcr9 (ubiquinol--cytochrome-c reductase subunit 9): involved in, NAS PMID:37939086
- coq10 (ubiquinone-binding protein Coq10): involved in, IEA
- cox8 (cytochrome c oxidase subunit VIII): involved in, NAS PMID:37939086
- qcr10 (ubiquinol-cytochrome-c reductase complex subunit Qcr10): involved in, NAS PMID:37939086
- rip1 (ubiquinol--cytochrome-c reductase catalytic subunit Rip1): involved in, NAS PMID:37939086

Complexes and other annotated entities (2):
- Mitochondrial respiratory chain complex IV: involved in, NAS PMID:37939086
- Mitochondrial respiratory chain complex III: involved in, NAS PMID:37939086

Further genes annotated to more specific terms (61):
atp17 aco1 mdh1 atp14 pkp1 erv1 idh1 atp8 pfk1 SPOM_SPAC10F6.17C atp4 cit1 atp3 pda1 sdh1 ndi1 fba1 pdb1 atp2 kgd1 gpd3 atp5 nde1 atp1 atp9
aco2 tpi1 hxk1 sdh3 emi5 atp16 atp19 pgi1 sdh2 atp18 lsc2 SPOM_SPAC16E8.17C idh2 tim11 tim18 atp20 kgd4 pdx1 gpm1 hxk2 atp7 inh1 pgk1 atp6 cir2
cyc1 eno102 idp1 pyk1 lat1 fum1 eno101 atp15 kgd2 tdh1 dld1
